mandibuloacral dysplasia type A lipodystrophy
Danio rerio, Alliance of Genome Resources disease annotations

A mandibuloacral dysplasia that has material basis in homozygous or compound heterozygous mutation in the gene encoding lamin A/C (LMNA) on chromosome 1q22 and that is characterized by growth retardation, craniofacial anomalies with mandibular hypoplasia, skeletal abnormalities with progressive osteolysis of the distal phalanges and clavicles, and pigmentary skin changes. The lipodystrophy is characterized by a marked acral loss of fatty tissue with normal or increased fatty tissue in the neck and trunk.

Identifier: DOID:0081128
Synonyms: Craniomandibular Dermatodysostosis; lipodystrophy type A associated with mandibuloacral dysplasia; MADA; mandibuloacral dysplasia with type A lipodystrophy; mandibuloacral dysplasia with type A lipodystrophy, atypical
Parent terms: is a mandibuloacral dysplasia; is a lipodystrophy; is a Acro-Osteolysis
Evidence codes: IEA electronic annotation

Associated genes (1):
- lmna (lamin A): implicated via orthology, IEA based on LMNA (Hsa)
